Organism: Homo sapiens
Source: Enrichr library Virus-Host PPI P-HIPSTer 2020
Set type: human proteins that interact, or are predicted to interact, with a virus or viral protein
Resource: http://phipster.org/

Genes (14):
- APP (amyloid beta precursor protein)
- BRCA1 (BRCA1 DNA repair associated)
- CDK2 (cyclin dependent kinase 2)
- GRB2 (growth factor receptor bound protein 2)
- SFN (stratifin)
- SRC (SRC proto-oncogene, non-receptor tyrosine kinase)
- STAT1 (signal transducer and activator of transcription 1)
- STAT3 (signal transducer and activator of transcription 3)
- YWHAB (tyrosine 3-monooxygenase/tryptophan 5-monooxygenase activation protein beta)
- YWHAE (tyrosine 3-monooxygenase/tryptophan 5-monooxygenase activation protein epsilon)
- YWHAG (tyrosine 3-monooxygenase/tryptophan 5-monooxygenase activation protein gamma)
- YWHAH (tyrosine 3-monooxygenase/tryptophan 5-monooxygenase activation protein eta)
- YWHAQ (tyrosine 3-monooxygenase/tryptophan 5-monooxygenase activation protein theta)
- YWHAZ (tyrosine 3-monooxygenase/tryptophan 5-monooxygenase activation protein zeta)

Gene list: Human alphaherpesvirus 2 nuclear egress lamina protein (gene: UL31)
